# GO0030282 bone mineralization

Organism: Mus musculus
Source: miEAA, miRWalk GO mature

microRNAs (13):
mmu-miR-143-3p, mmu-miR-199a-3p, mmu-miR-362-5p, mmu-miR-541-5p, mmu-miR-124-3p, mmu-miR-17-5p, mmu-miR-210-3p, mmu-miR-425-5p, mmu-miR-758-3p, mmu-let-7b-5p, mmu-miR-101a-3p, mmu-miR-301b-3p, mmu-miR-9-5p
